Organism: Homo sapiens
Source: Comparative Toxicogenomics Database

Marker or mechanism genes (4):
- CASQ2 (calsequestrin 2): PMID 20513597
- RYR2 (ryanodine receptor 2): PMID 20080988, 20513597
- CALM1 (calmodulin 1): OMIM 614916
- TECRL (trans-2,3-enoyl-CoA reductase like): OMIM 614021

Disease: Polymorphic Catecholaminergic Ventricular Tachycardia
Identifier: MESH:D000098850
